# organic cation transport

Organism: Homo sapiens
Source: Harmonizome dataset GO Biological Process Annotations 2025
Set type: biological process
Association: gene-biological process associations from curated gene annotations
Measurement: association by literature curation

The directed movement of organic cations into, out of or within a cell, or between cells, by means of some agent such as a transporter or pore. Organic cations are atoms or small molecules with a positive charge which contain carbon in covalent linkage. (Gene Ontology, GO_0015695)

Genes (63):
AQP8 CLN3 FLVCR1 FLVCR2 LLGL2 PDZK1 REPS1 SEC14L1 SLC18B1 SLC19A2 SLC19A3 SLC1A1 SLC22A1 SLC22A16 SLC22A2 SLC22A3 SLC22A4 SLC22A5 SLC25A15 SLC25A2 SLC25A26 SLC25A29 SLC25A42 SLC29A3 SLC29A4
SLC32A1 SLC35F3 SLC36A1 SLC36A2 SLC36A3 SLC36A4 SLC38A2 SLC38A3 SLC38A5 SLC38A9 SLC3A2 SLC43A1 SLC43A2 SLC44A1 SLC44A2 SLC44A4 SLC44A5 SLC47A1 SLC47A2 SLC5A7 SLC66A1 SLC67A1 SLC6A12 SLC6A14 SLC6A15
SLC6A17 SLC6A2 SLC6A20 SLC6A6 SLC6A9 SLC7A1 SLC7A2 SLC7A3 SLC7A5 SLC7A6 SLC7A7 SLC7A8 TSPO2

Link: http://amigo.geneontology.org/amigo/term/GO:0015695
